# Parry Romberg syndrome

Organism: Homo sapiens
Source: Enrichr library Rare Diseases AutoRIF ARCHS4 Predictions
Set type: genes associated with a disease
Resource: https://amp.pharm.mssm.edu/geneshot/

Genes (200):
A2M, ABCB11, ABCC6, ABCG8, ABL1, ACSM2A, ACSM2B, ACSM5, ACSS3, ADH1A, ADH1B, ADH4, ADH6, AFM, AGT, AGXT, AKR1C4, ALB, ALDH1L1, ALDH2, ALDH4A1, AMBP, ANG, ANGPTL3, AOX1,
APCS, APOA5, APOC1, APOC2, APOC4-APOC2, APOF, APOH, ARG1, ARHGAP35, ARHGEF10L, ARHGEF12, ASGR1, ASGR2, ATN1, ATRN, BCL2L2, BHMT2, C1R, C1RL, C1S, C2orf72, C3, C3P1, C4A, C4B,
C4BPA, C5, C6, C8A, C8B, C9, CD151, CD81, CDC42BPB, CFB, CFH, CFHR2, CFHR3, CFHR4, CFHR5, CFI, CHPF, CHRD, CNOT12, COL18A1, CPB2, CPN2, CTIF, CYP2C8, CYP2C9,
CYP2D6, CYP2E1, CYP4A11, CYP8B1, DAB2IP, DAG1, DDR2, DPYS, EPAS1, EPHX1, EPN1, F11, F2, F7, F9, FGA, FGB, FGL1, FKBP10, FMO3, FMO5, FTCD, G6PC1, GCKR, GJB1,
GLUD1, GPT2, GYS2, H6PD, HAO1, HDLBP, HGFAC, HPD, HPN, HPR, HPX, HSD17B6, HTRA1, INHBC, ITGB5, ITIH1, ITIH2, ITIH3, ITIH4, KIF1C, KNG1, LAMB2, LAMC1, LRP1, LRP5,
MAOB, MAP4, MAT1A, MBL2, MEGF8, MLXIPL, MRC2, MST1, MST1P2, MTND4P20, MTSS2, MYORG, NDST1, NFE2L1, NFIX, NID1, NOMO1, OAF, ORM1, ORM2, PAH, PC, PCSK6, PDGFRB, PHLDB1,
PIPOX, PLG, PLXNB2, PROC, PRODH2, PXDC1, RARRES2, RP4-608O15.3, RP5-966M1.6, RRBP1, SAA4, SASH1, SEC16B, SERPINA1, SERPINA10, SERPINA4, SERPINA5, SERPINC1, SERPIND1, SERPINF1, SERPINF2, SERPING1, SH3PXD2A, SIK2, SLC12A4,
SLC22A1, SLC22A7, SLC25A47, SLC2A2, SLC38A3, SLC39A14, SLCO1B1, SNX33, SPTAN1, SPTBN1, TAT, TDO2, TF, TIMP2, TMPRSS6, TMT1A, TNS2, UGT1A4, UGT2B10, UGT2B4, UGT2B7, UROC1, VTN, ZC3H7B, ZCCHC24
